# creatinine metabolic process

Organism: Danio rerio
Source: Gene Ontology annotations
Aspect: biological process
Evidence codes: ISS sequence or structural similarity

The chemical reactions and pathways involving creatinine, 2-amino-1,5-dihydro-1-methyl-4H-imidazol-4-one, an end product of creatine metabolism and a normal constituent of urine.

Genes annotated directly (1):
- slc16a12b (solute carrier family 16 member 12b): involved in, ISS

Identifier: GO:0046449
Synonyms: creatinine metabolism
Parent terms: is a lactam metabolic process
